DEFIBROTIDE
Homo sapiens, Harmonizome dataset DGIdb Drug Targets 2026

Link: https://dgidb.org/results?searchType=drug&searchTerms=DEFIBROTIDE
Set type: drug
Association: protein-drug associations by data aggregation and curation
Measurement: association by data aggregation

Genes (7):
- TFPI (tissue factor pathway inhibitor)
- SERPINE1 (serpin family E member 1)
- PLG (plasminogen)
- F2 (coagulation factor II, thrombin)
- ADORA2B (adenosine A2b receptor)
- ADORA1 (adenosine A1 receptor)
- ADORA2A (adenosine A2a receptor)
